Neuralgia, Iliohypogastric Nerve
Homo sapiens, DisGeNET, all sources

UMLS: C0423712
Class: Disease or Syndrome

Score 0.3 or more (16):
AGER, CACNA2D1, CYP17A1, GFRA1, GRM5, HMGB1, HTR2C, NTRK1, OPRM1, PRKG1, SCN9A, SCN10A, TAC1, TNF, CXCR4, GAL
